adult locomotory behavior
Homo sapiens, Harmonizome dataset GO Biological Process Annotations 2015

Locomotory behavior in a fully developed and mature organism. (Gene Ontology, GO_0008344)

Link: http://amigo.geneontology.org/amigo/term/GO:0008344
Set type: biological process

Genes (83):
TMOD1, HOXB8, TRMT1L, CHL1, NTF4, OPRD1, ATP1A3, CEND1, EPHA4, GIGYF2, EFNB3, CACNB4, TRH, FOXA2, DMBX1, ABHD12, DRD1, HOXD9, OTOG, OXR1, CNTN2, NTAN1, CXCL12, ADAM22, HOXD10,
NTSR1, GBX1, MAPT, DRD2, ATG7, SCN8A, DRD4, BTBD9, HIPK2, PREX2, NGF, PBX3, SCN1A, LGI4, ATP1A2, GRIN2D, FGF14, NR4A2, APP, DAB1, NPC1, CLN8, SEZ6L, SEZ6, MECP2,
PARK7, SNCG, DMRT3, PPT1, ZIC1, TBCE, FGF12, GRIN1, SLITRK6, PAFAH1B1, UCHL1, GIP, EPS8, CHD7, KCNJ10, CHAT, FXN, GDNF, CTNS, CNP, GLRB, ARRB2, CACNA1A, PRKN, SPTBN4,
GLRA1, ARCN1, CSTB, ATXN1, HTRA2, SNCA, CACNA1C, KLHL1
